Organism: Homo sapiens
Source: GTRD 20.06 (part 2 of 3)
Method: at least one ChIP-seq meta-cluster of the factor in the promoter, -1000 to +100 bp from the transcription start site

Bound genes, continued:
FAM151B-DT, RHOT2, PRO1804, IGFL4, SUGCT, MTRES1, KPNA6, RPS20P29, NUP160, CDKL1, ENSG00000251161, APOBEC3C, PTPN21, MIR4525, GMPS, ENSG00000203546, PRDX1, ZNF417, ENSG00000230618, IGFL2-AS1, MTIF2, RPP40, AL022313.2, ATG4B, MLXIP,
ENSG00000253605, IGLV1-47, ABCC3, BCCIP, GPRC5B, PCBP1-AS1, ENSG00000264300, UBFD1, LZTS2, SGMS1, ENSG00000250602, ENSG00000266955, CBX4, TSPYL1, AL033381.1, RNA5SP323, SELENOM, ENSG00000259316, UBE3D, ENSG00000280351, MT-TL1, HIC1, WDR12, NOXA1, DCAF8-DT,
TIGD4, TMEM126A, AC023347.1, CNOT11, IGLV3-19, ISY1, FERMT2, GPNMB, HTD2, ATG16L1, CXCL8, BICRA, STK11, MCAM, FXN, KLK10, TM4SF18, LOC124900270, SYT7, ZNF185, TP53BP2, NSUN2, AC092431.1, ENSG00000279799, TAF12,
NADK2, HCP5, ENSG00000248846, GPLD1, CBLB, KEAP1, RGS4, EGFL8, LINC00635, CSHL1, BRAT1, ABCA4, KLF5, KCNIP3, TRIO, ENSG00000237879, AUTS2, RFX2, BAIAP2, CAMK1D, ENSG00000263293, SCN4B, AC233992.1, NSA2, SNHG11,
CEMIP, MIR759, LOC105371789, RPS2P46, MAP3K2, APAF1, TRAV25, SDC1, FZD4-DT, LINC01963, PHOSPHO2, RAB32, ZNF610, UROD, CRELD1, DOP1A, ZNF860, AC133552.5, RFESD, CLCN3, ZSWIM4, BCL2L14, PCDHB2, USF2, AC015813.1,
LINC02181, ATP5MC2, LINC02800, SYS1, ENSG00000258404, SERPINB8, SETDB1, SRPRA, ENSG00000234279, RASGRF1, VEGFA, SMAD2, TMSB4XP4, BTN2A3P, PSORS1C1, AC009269.3, ADCY4, SPHK1, RPL21P25, ENSG00000244036, VILL, CACNA1A, LOC124904522, PLD2, TNRC6B,
MIR3185, FHIP1A, NCBP2L, ENSG00000258446, OSBPL8, AZGP1P1, LINC02709, SAMD4A, TAF15, ALG10, MED23, ENSG00000263212, FOXO4, TRBV9, PCDHGB2, SCAND1, MIR4505, SAXO5, ENSG00000267239, KCTD6, SCUBE1, AP001062.2, PMEL, RPL18A, ENSG00000270344,
AC100791.2, HNRNPLL, MRRF, PCDHB5, SUDS3, TGFBI, ENSG00000236711, NDUFB10, RGS6, ATP2C1, MSTO1, SVOPL, HROB, SLC36A1, LRRC49, GDF15, ACYP2, OTOA, TMEM40, RGS20, SNX25, RAVER2, PODNL1, SIDT2, FGD6,
ENOX1, AP003064.1, NFIB, IQCM, MEST, MYO1C, ADAM33, LINC01500, AC087521.1, PDE4DIP, FAM177B, PRND, ABCA7, GSK3B-DT, ZNF862, JMJD1C, SLC25A24, ATP6V0B, PDCD6, ENO1, TMEM192, AP001172.2, MAGEC3, CDH18, GLRA3,
CREB3L1, ENSG00000258636, AC010980.1, AHSA1, KLHL2, IGF2R, PDXK, FAM76B, POGK, CAMLG, CLIC4, RRAGA, ENSG00000275157, DDX18, ACSM2B, RMRP, ATP8B2, EPHA10, CALB1, POLQ, AC103563.2, CCDC144NL, TMBIM4, ENSG00000279068, CEP70,
SUPT3H, ENSG00000236993, ENSG00000224321, RNU6-694P, RPL32P22, TRA2B, SLC7A7, AL138899.1, RIGI, FBXO43, NIFK, ARHGEF39, ENSG00000283352, ACP3, ENSG00000278952, NR2C1, MUSK, PALS2, INTS8, TBL1X, CDAN1, ENSG00000259474, NDUFA6-DT, LTF, SIPA1L1-AS1,
RRBP1, ENSG00000213310, LARGE1, IFT46, EIF1, NPC1, RPS27, DAAM1, CDK2, IMPG1, KDM3A, ABCE1, MINDY1, GEM, DIS3L2, CEBPA, PHLDB1, LINC00871, CBLN2, BCYRN1, ENSG00000216378, LINC01074, AC009902.3, TRIB1, RPL23AP51,
SNTG1, KRT8P3, RRS1, Z82214.1, SLC25A46, AL355140.1, CAV1, VSTM2A, RNU6-1299P, TCF7L1, MBNL1-AS1, CYTH1, PSMA2P3, MPZL2, SNORA74C-2, PDLIM2, ENSG00000267490, LMF1, CFAP276, EXOC3, ENSG00000242154, INKA2, EDAR, MECR, ENSG00000260923,
ALOX15, ARID1A, SOCS2, IMPACT, PRKCZ-DT, CYP4A11, RN7SL688P, MIA3, ENSG00000197912, AP001107.5, TSTD3, IFITM3, NCOA2, GORASP2, PRDX5, C8orf82, ISOC1, PDK2, CRTC3, C15orf40, PCDHGA11, MIR3065, AC006960.3, DIXDC1, LYPLAL1-DT,
MFSD12, GABBR1, RAB3IL1, ENSG00000259630, MRPS30, PPARGC1A, AC254633.1, NOL3, PDIA6, NR2F2-AS1, RILP, TMEM74B, TSSC2, CERK, FCRL4, ZBED3-AS1, RIMOC1, LOC124900473, KLHL35, LINC02118, AC104389.2, SLC4A8, RAB37, RNU1-8P, CFLAR,
ZDHHC19, DAAM2-AS1, LOC101927269, IDH3A, IDE, TPI1, ENSG00000197536, GYS1, CSRP1-AS1, RB1CC1, UBXN2B, LOC100288097, DCTPP1, ANKRD36B, MAP2K7, VWA5B2, NRXN1, ENSG00000279840, ALCAM, LINC02870, KIF1A, AL583722.2, NCBP2AS2, ACBD4, LRRC37B,
RN7SL698P, KCTD14, SH3GLB2, ENSG00000248903, CDK20, ZEB1-AS1, SMYD4, NDUFAF6, MCRIP2, ACSS2, MIR4677, BIN1, BTBD3, PPEF1, ASNSD1, LOC100420514, LINC02901, MORC2, FMNL3, CAAP1, PTGES3L-AARSD1, FREM2, ACTN2, ENSG00000226048, SLC29A3,
AC010997.3, ENSG00000223349, AP000432.1, RNU6-678P, DENND6B, SEC61G-DT, AC121764.1, UBR4, ARAF, KCNJ2, SEPTIN4, AP001972.4, PRRT1, RPL37A-DT, SORBS2, IFT20, SBDS, STARD13, AGAP3, NDUFC1, EPDR1, ENSG00000169093, ARSG, PCDHGA1, RASGRP2,
AP3M1, SAMD11, RBM17, GFM1, LINC01609, AL021878.2, AQP3, BAIAP2-DT, MEGF10, VPS35, FHL1, TLR10, ENSG00000276892, PLCXD2, CCDC42, ENSG00000229036, AC074032.1, USP20, NES, AC073283.2, PTBP3, XCR1, ENSG00000251357, SCARNA16, ENSG00000259466,
Z97205.1, EXOC3L1, MIR1245B, ENSG00000239828, RPL27A, LINC02454, ENSG00000276685, ZNF490, SNRPD2, C3orf36, ITFG1, ENSG00000254610, KIAA1549, NCDN, CRYBG1, NDUFA5P7, ENSG00000240328, SULT2B1, RN7SL738P, CNOT10, CPNE4, NOX1, ASTL, PNCK, TTC24,
UVSSA, PSMG2, SNX31, JMJD7, CARS2, BLTP1, TMEM184A, LOC124900637, MIR449C, NPNT, HCG27, KCTD3, ENSG00000228340, ENSG00000154874, GHRLOS, HMG20B, TRAV8-6, NCAPG, STIM1, OCIAD2, LINC00504, PLEC, MYO18A, DAGLA, CDK3,
CEP72, ENSG00000273137, C20orf203, ENSG00000215296, AC087683.2, KLRG1, LINC02032, ABHD14A-ACY1, STRN4, ENSG00000228274, SLC6A6, CREB5, SLC25A5-AS1, Metazoa_SRP, UTP6, LINC01465, GAS7, ENSG00000245322, PLAC1, ENSG00000272081, SMIM5, RNU6-1309P, ELOA2, ZNF224, TMEM179B,
LTBP1, TBC1D22A, CT62, EDEM1, PPP1R3C, WDR3, NRXN2, CCDC3, ZBTB4, FNDC1, LST1, CCR5, ATL2, ENSG00000245330, AC073314.1, ENSG00000232503, DRC8, KBTBD3, IQSEC1, MED4, ENDOU, AZGP1P2, AC010536.2, MIR6068, PLXNB3,
PPID, EYS, ANAPC1P5, PDHX, ENSG00000224358, ZNF341, LINC00853, AC005519.1, LOC100996437, MIPOL1, PITPNB, TBC1D25, IGHV1OR21-1, AIPL1, ZBTB7C, PHLDA1, CASP7, AC114803.1, FGFR2, FCHO2, PLXDC1, RAB33B-AS1, ARHGEF37, PHLPP1, AC142472.1,
NACA4P, WFDC12, TRAPPC9, GDPD5, ENSG00000248208, LOC124900235, ITPK1, RGPD8, LINC02532, CELF1, SHOC1, ARV1, MIR101-2, Z97653.1, CACNA1H, SEPTIN7P2, FBXO34-AS1, LINC02352, NSMCE2, STARD6, ARK2N, RPS3AP6, METTL2B, ANKRD42, MELTF-AS1,
DDX23, ZNF398, ENSG00000227838, ENSG00000183586, MAPT, ENSG00000271938, THADA, PCDHB4, KCNK5, GASK1B, UBASH3B, ANKRD39, CELF5, JUND, TUBGCP6, AC012456.2, LOC124900217, BBS4, AFAP1, BEND4, FTO, COG2, FXYD3, EPPIN, MIR4672,
INHBA-AS1, OXTR, AL354892.1, UCK2, AL022328.1, GLRX2, AC007684.2, MIR3663, CEP170, PCDHGB3, BEND3, DLG3, ADGRG7, ACLY, TLK2, TMEM127, ENSG00000227790, HNRNPUL1, AC034102.3, DHH-AS1, CHRM1-AS1, FAAP24, EID2B, HLF, ENSG00000226912,
ATF6B, DUSP13B, ENSG00000268889, FBXO47, SPIN1, TFDP2, SPATS2, B4GALNT1, LOC124904890, TACC3, RPL10A, TRAV26-1, APP, PON1, PTPRO, LINC01527, VPS37D, LNC-LBCS, EZH1, ENSG00000253923, PLEKHM1, SP7, FER, WASHC5, CCT4,
ADNP, GLB1, CDK14, BCL2L1, ENSG00000267582, LARP6, ENSG00000261459, LMO7, SLC10A3, RAB8A, ACAD10, AC079414.3, AC083843.2, CCL16, AC008914.1, PPP6R2, AP000769.2, SLC37A4, LINC00620, ZNRF2, ENSG00000283627, BNIP3L, POU2F3, ENSG00000264093, S100A11,
RNU5B-1, DDX11L10, SRGAP3, TXNL1P1, TFE3, MIR7153, DNAJC8, DGAT1, OSBPL3, AC108868.2, ARL2BP, NEK8, ENSG00000266373, PILRA, AL445490.1, ENSG00000226212, LASP1NB, OR1X1P, KCNB1, HSD17B6, EEF1E1, IGF1R, CCDC144CP, SLC12A5-AS1, RNU6-374P,
ELAVL1, ACSM1, MRPS31, RAB11FIP4, ADRM1, GIMAP5, TXNDC12-AS1, GAPDHP50, ENSG00000283142, ESPN, IGFBP3, SRGAP1, C9, GDPD1, LOC124905067, EPCIP-AS1, ENSG00000274269, CD276, MFF-DT, PEX11G, MIR7974, THRAP3, MCTP1, RNU6-883P, CNPY1,
AL079307.2, CDK18, BRD2, NCOR1, SPATA20, TFAP2C, SMC3, USP54, YTHDC2, CCDC163, DTX4, PERP, RGS9, ERMP1, FGF7, GTF2IP12, RPL10, EEF1A1P45, ENSG00000253677, ITLN2, BCAS3, EIF4A3, CASKIN2, LARS2, NME2,
MT-TP, IMMP2L, SMG6, ENSG00000261071, FLII, GDPGP1, ENSG00000214772, AC245884.8, SH3GL1, PCDHB7, SAXO6, ENSG00000225969, BIVM, TMEM230, ENSG00000234177, TRAV32, ADAMTS6, RN7SL784P, TENT5A, NBPF11, FAM66C, UBTF, PSMB4, LINC00609, BMF,
ATF7-NPFF, MGRN1, NOP2, ACHE, ETS2, ENSG00000229291, ZNF221, GTF3C1, GOLPH3, EPHA1, ENSG00000255054, PTP4A1, HTR1A, RFK, EEA1, AC103952.1, NIN, GUSBP1, EPAS1, GMIP, APOO, AP000757.2, SPRTN, PRSS21, RTP3,
SLC4A8-AS1, SLC38A5, VLDLR-AS1, LINC01010, ZNF704, AC020891.1, ABLIM3, OLFM2, ATP10B, MAPK14, GPM6A, TSEN54, INTS15, FHL1P1, LINC01322, LSM5, CORO7, COMT, XPNPEP1, STEAP1, ID3, HOMEZ, SPAG7, SMYD3, AC005906.2,
VSTM2L, ZNF354A, SALL4, SPOCD1, ESR1, BAMBI, COPS8, STING1, KRT8P41, MAN1A2, ENSG00000236445, CNTNAP2, LINC01716, LINC00466, MCC, F13A1, RPL13P5, AC013437.1, POLR2J3-UPK3BL2, RPL23AP85, ALG13, LGALS3BP, ATG4D, ENSG00000173366, ENSG00000260624,
ENSG00000215483, ENSG00000220347, GATAD2A, EEF2K, LOC105372424, ENSG00000266441, CALCA, TLL2, MTFR1, RTN1, GCLM, POLR2C, WDR6, PRMT2IP, S100A14, PBX3, HBEGF, ENSG00000244310, LOC105377329, FAM47E, ENSG00000272459, AP003392.4, ZBTB7B, TBX6, ENSG00000237158,
EPHB4, DNMBP, NET1, KLHL13, SEMA3C, GGNBP2, ENSG00000281656, PLAC9, EXOSC4, ENSG00000232696, IL19, NOL9, CYRIB, PCOLCE, LOC100131041, ATP8B4, ANGPTL2, IDH1, FOXO3, PARK7, CISD3, MIR4531, IFNB1, SLC9A9, PDXDC2P-NPIPB14P,
FSTL3, MIR4521, MVP, ENSG00000223419, AQP7, LOC730668, RN7SL209P, RTN4R, ENSG00000255518, RNU6-1, DCBLD2, IGSF9, LAMB3, SLC2A9, RCN2, RBIS, B4GALT4, TAF10, AC078828.1, CCDC192, TRAV18, LOC124900557, SLC25A19, ING2, GCNT3,
AC245140.2, ENSG00000259059, AP2S1, ANKRD46, HAS2-AS1, CCDC88C, ENSG00000258230, LPIN2, DNMT3A, SLC35F3, YAP1, ENSG00000239944, SH3TC1, DPYSL3, MAT2B, CDKN2A, RCCD1, RPL30P9, AC103949.1, P4HA1, ENSG00000280607, ADTRP, PRDM9, ACOT13, ENSG00000234233,
TMPO-AS1, OPTN, QKI, LINC00513, DLGAP1-AS6, VHL, SLC12A2, FAM3C, GARNL3, NTRK1, ASB15-AS1, USP7-AS1, AC008738.2, EML3, AK5, ASAP1, ENSG00000213888, CCNE2, USP47, P4HA2, CCDC124, FUBP1, SCAT2, PLXNB1, PCIF1,
AL392172.1, ENSG00000224366, PRKCA, ZMYND10, CBX7, RNU6ATAC42P, CAGE1, GSPT1, PRRC2C, BTBD2, RALGAPB, DAND5, LIMCH1, ENSG00000181222, ENSG00000225336, FMC1, ALPL, ITGA10, LINC02615, NUP37, GAS1RR, ENSG00000272259, PRDM4, VIM, ULBP3,
EXOG, LINC01923, RASSF8, SCNN1G, CLMN, SCRIB, S100A13, AC093248.1, SH3KBP1, ADAMTS1, RERE, FGFR3P6, ENSG00000250115, PACSIN3, DNER, LOC105372524, ENKD1, NMT2, ENSG00000263237, TEN1-CDK3, RWDD3, AFMID, AMIGO2, SRPK2, TRAV5,
STAT4-AS1, TNFRSF21, RAD1, ABCA3, SLC14A1, NUDT8, NOB1, MATK, DSTYK, KIRREL1, AL391645.1, TEKT4, BZW1-AS1, SMC4, ENSG00000249819, CIDECP1, LRBA, RPH3AL, ENSG00000248966, ENSG00000242736, BMP1, NOP10, NOG, ASAP2, RPS20P28,
CIDEB, DMKN, BRD9, ENSG00000248515, CLDN4, QRICH1, AC068418.1, ENSG00000258253, SLC5A10, F5, GLTP, QPCT, MKLN1-AS, CASP8, SNUPN, SEC22C, SPRY2, CCDC159, CLN8, NHS, RPIA, CIZ1, UQCRQ, TAF1D, SV2B,
BSCL2, ITPR2, WDR73, MCIDAS, ERMN, BX322234.2, GPER1, B9D1, LINC02453, GET4, TARBP1, MKRN2, MGAT5B, NRAD1, ATPAF2, PDE7B-AS1, ENSG00000248227, ENSG00000279884, IPO13, UBE2K, ELOVL1, SCARNA2, EML5, PYCARD-AS1, ZNF3,
CDC42EP4, ATAD1, RP9P, DAPK3, ENSG00000243300, ENSG00000243568, LTB4R2, PLEKHG2, POP4, FOSL2, AP003174.1, DTD2, CD2BP2, RWDD3-DT, INO80D, KLF6, BZW1, POU2F1, ISG20L2, CDKN1C, ATXN7L1, NFKB2, UBE2G1, TRAV2, XKR4-AS1,
SNORD1C, KCTD18, PITPNM1, TMTC1, ENSG00000246283, TSPAN4, ATXN3, AC011352.3, ERLIN1, ZEB2-AS1, SH3GLB1, PNRC2, AP3M2, LGALS4, CBLL1, NUP214, IGLV3-32, MARCKS, FAF2, ARID2, AC006116.6, SNHG20, LUC7L2, GUSBP2, ENSG00000256982,
TMEM266, LSM14A, AUNIP, PRSS23, HINT3, CCDC6, RNU6-826P, RPS15, H3P32, AC135050.3, UBE3A, NYNRIN, SDAD1P1, CLEC12B, CSRP1, NDUFS6, AHSA2P, ENSG00000259054, LRRC37A15P, ENSG00000267140, AP001266.2, KMT5B, NOP35P1, PAIP2, TOR2A,
AC027277.2, C2CD3, LINC02762, TUBB8P1, RSRC1, SSNA1, STX3, ING5, TRAV40, CNTN3, ADAMTS17, ENSG00000271538, ADPGK-AS1, BIRC2, NUTM1, LINC02371, GABRE, H3P7, ENSG00000217372, RABAC1, RALGDS, DDX11L2, H3P41, MTCO3P12, THAP10,
IFIT3, ARHGAP42-AS1, FNDC5, GFRA2, DSEL-AS1, NABP2, MIR4536-2, CFAP251, KCNJ12, COL9A2, AP001922.6, ARFGAP2, DEF6, PCDHB13, CHMP6, ENSG00000228432, AC027796.1, GFAP, ENTPD3-AS1, TENT4B, AC022778.1, LINC00910, TYW1, HAUS7, PCLAF,
ELMO3, CISTR, NPAT, MIR4435-2, TNRC6C-AS1, EMSY, PXN, MLXIPL, MTMR4, AL121988.1, EVPL, ENSG00000264488, SFRP4, NGLY1, ENSG00000270578, MTMR2, PI16, USP49, LINC01600, AC083806.3, TRAV36DV7, ENSG00000259669, PFDN4, AL162497.1, TLDC2,
CPVL, TRAV8-2, DNASE1, NDUFV2, UQCC2, ENSG00000236658, ENSG00000278893, AP000864.1, RPL23AP48, AP001160.3, AC017104.3, MIR4733, BRWD1, TAF4, RHOG, RALBP1, MED13, BCL6B, TRIM38, GAPVD1, ENSG00000239500, TRERF1, AC010883.1, ABCB10, PCDHB16,
RAMP1, ENSG00000205625, SHF, VXN, STK33, CDH24, PCSK7, TTC33, MYPN, ANKRD20A5P, LOC124900192, CDT1, USP3-AS1, LINC00850, TMEM51-AS1, SNORD13P3, AL442128.2, AC245014.1, DDX3P2, ENSG00000260249, PCDHA4, ZNF45, MIR3189, SPTAN1, ENSG00000249834,
AC242426.2, AL157392.3, ERVV-2, TCF25, GATA6-AS1, LINC02175, GORAB-AS1, NCR2, FBRS, GSAP, HDAC11, TATDN1, CPA4, ARPC5L, TMEM108, LOC107985792, KITLG, DUSP23, RASL10A, ATP2B4, RNU6-743P, PPP2R2C, PRLR, LINC02823, LOC124904963,
ATG9B, RCC1, ENSG00000223398, FRG1HP, AL359710.1, MFNG, FUT8, ENSG00000241146, CYP2AB1P, TLR3, ENSG00000223458, ARPP19, PCDHGA2, PSMD6, IL17RD, ENSG00000260057, SLC35E4, NHSL2, TMSB15A, NTMT1, TMEM167B, RBCK1, CLPTM1L, CUL9, GSE1,
TPD52L2, FAM149B1, CORO1C, LINC02831, GRM8, DECR1, PODXL, ITGA3, AL157832.1, CYP1B1-AS1, AC106791.2, CASP6, ENSG00000249776, UNK, DDX47, LINGO1-AS2, CIB4, PCID2, MATCAP1, AC078880.2, AC005392.3, Y_RNA, PSD3, ZNF385A, AL139384.2,
DPYD, ENSG00000257569, HAS3, LRRN3, ENSG00000279747, FCAMR, FCHSD2, RAB17, ENSG00000279930, AC005618.1, PARM1, ATP8B1-AS1, RN7SL444P, PALM3, ENSG00000233081, PRAME, ATCAY, CCR1, SLC41A3-AS1, AC093152.1, ENSG00000262691, CTPS2, AC018814.1, ENSG00000227245, KLF13,
APRT, NUDT3, EIF2B4, ENSG00000283263, AMIGO3, MME, NFKBIA, NDUFB9, SNX19, LINC00886, OXSM, NOL4L, IGF1, TOMM7, LINC00222, COPS7B, ZNF268, SLC45A4, AC026401.2, EIF1P4, DHX30, LINC02418, SUN3, LINC02458, ENSG00000264057,
PDLIM5, FAAP100, ENSG00000280401, PCDHA12, ALG5, BCAR3, PSG4, GLRX3, AC135050.4, CHD8, TRIM46, ENSG00000163156, TRAV10, ENSG00000142539, ZNHIT2, ZNF319, MC3R, EIF3F, LOC124906195, GTPBP1, UPF3A, GLG1, COX14, GLRA2, TOP2A,
PDGFRA, TRIM14, NARF, L3MBTL1, ENSG00000231187, PTGR1, ATP6V1FP2, CCDC196, ENSG00000260976, LINC02716, EFHC1, TMEM121, ZFX-AS1, SSBP3, AC012507.3, FXR2, ICA1L, ANKRD50, PCDHB18P, MIR4645, DTWD2, CSGALNACT1, UBE2E3, OXCT1, BCO2,
ENSG00000272762, GPR37, WDR97, CEBPD, GAD1, FBXO16, SERTAD2, TRAV35, CTSA, BX088723.1, TYRO3, MYOM3, H3P34, ANKRD18B, SLC5A9, LHX2, SRCIN1, MPND, ZG16B, RBM19, PEX10, FBXL19, MCM10, TMC5, RBPJ,
PCDHGB1, ENSG00000255159, RNU4ATAC18P, LMTK2, RN7SL181P, PTGFR, ENSG00000237073, AC074212.1, TPK1, UTP23, BAALC, PDE9A, HTR1E, RIMKLB, SMO, ARHGEF2, SLC9A1, ATRX, HOXC4, AC010547.2, ENSG00000227008, WFDC21P, SIK2, HSPA2, POU2F2,
CD3E, CA8, CERCAM, SEC31A, EGLN2, G3BP1, SF3A3, TRADD, PMFBP1, LINC01191, AL591222.1, EPB41L4B, PCDHGB7, SLC35F5, AL355482.1, ENSG00000272086, SNAI3-AS1, PARPBP, FADS1, DHX57, ENSG00000256950, ZNF503, ENSG00000260430, LRRC37A3, ADAM15,
SMIM29, GGT6, ENSG00000269954, FAAP20, AC009061.1, ENSG00000255439, LOC105369167, AC126773.6, C8G, ENSG00000253477, SPECC1, MGAT4B, ENSG00000272916, GPR160, AC011352.1, ENSG00000198106, PRSS41, AGR2, CEP104, LRRC1, AC116036.2, ACADVL, PLEKHA6, MIR5708, KANSL3,
AP005432.2, ENSG00000255641, ZNF558, NEDD4, CD22, INHBA, TLE5, WDR19, XKR9, AC006435.3, AC121761.2, POLI, ENSG00000254791, ENSG00000258017, ARID1B, C12orf60, RN7SL736P, LINC02274, FCHO1, PIK3IP1, LOXHD1, AC106874.1, SLC25A1, ENSG00000257648, MB,
SNORA13, AHCY, FLRT3, IGHV1-24, ENSG00000257221, CNEP1R1, CATIP, ENSG00000225185, ENSG00000244422, ENSG00000227036, NR3C1, LOC124902860, SHISA5, AL160291.1, SYN3, EFNA5, RPL23AP21, ENSG00000277129, ENSG00000256164, FGFRL1, ENSG00000273129, ENSG00000237352, AL022315.1, MIR100HG, GNAI1,
AC114956.3, SHBG, TGFA, CDK2AP1, FRMD6, NCOR2, DYNC1LI2, ENSG00000248578, MTF1, TSPEAR-AS1, AL161937.1, RNU6-143P, WWP2, AL360182.2, LOC646012, AC093523.1, ST6GAL1, KIFC3, AL590408.1, NDUFA7, TPBG, TPH2, SALL3, VWA7, TMEM82,
ENSG00000258999, CPNE8, LINC01271, NETO2, SYNE1, RNF38, POU2AF1, MINK1, PIGQ, PCDH10, RRS1-DT, RN7SKP260, EFNB2, MRPL34, MED13L, MTFR1L, NOX4, ETFBKMT, WDR41, FBXL2, PLK3, PER1, ENSG00000236527, PAIP1, AKAP19,
ECE2, PPP1R12A, PHTF1, DENND3, REPS1, FAM13A, GALK1, PCNP, BCRP2, BRINP3, CGN, ENSG00000258591, PSME2P3, AC007991.3, RNU6ATAC19P, MIR3163, PPIF, COMMD3, ZBTB39, ENSG00000228933, ALG8, MALL, RPL9, TBC1D2B, LINC02172,
CYB561D1, ZFAND4, ZFAND5, MT-ND4, VPS35L, C1orf105, GPR35, TTLL4, GRM7-AS3, ENSG00000271253, TFAP4, DIO3, TRAV16, ZMYND19, ENSG00000253702, RELT, KDM3B, FANCD2, GLUD1, KAT5, ENSG00000275372, ARRB2, ZBTB20, MRPL36, MAP4K5,
CASC11, SLAMF8, KCNIP2-AS1, YARS2, SPART, OTULIN-DT, GIPC2, ALDH7A1, ENSG00000120341, BHLHE40-AS1, ENSG00000251151, SCMH1, CYP2E1, RPL27, CRKL, GLOD5, IGLV1-44, BAHCC1, ZNF827, NUB1, P3H2-AS1, DHPS, LRRC8C, BCAM, PALMD,
RNU6-1236P, TMEM213, DNAJB12, USP15, ENSG00000186369, LOC101927822, MLLT1, CYP26B1, TBX3, NEK5, KIFBP, POLD4, ENSG00000227487, MICAL3, LOC100652758, AL627309.3, TXNRD1, ENSG00000203497, PPT2-EGFL8, Z99943.1, ATP1B3, MIR638, MTUS1, C19orf12, MIR1293,
KLC2, LINC02068, PIK3R5, LOC107986951, AC026785.3, AC009779.5, CBFA2T3, SNORA74C-1, CCDC194, FRMPD4, PCGF5, MISO1, GNPTAB, BECN1, TRIM15, ENSG00000159216, INSIG1, CDH10, ENSG00000227634, AC068389.2, WDR17, STK4-DT, ENSG00000231392, TMT1B, ELL3,
ELP6, TAFA2, CILP, ANKRD42-DT, GPR108, DOCK2, DNAJB13, ENSG00000258665, CATSPERG, PCDHGB6, CST9, PAWR, ARTN, MIR5698, UTP18, ARHGAP45, AP003119.3, KLHL5, ENSG00000260274, THOC5, ENTPD6, PDE6D, ENDOG, LIX1, ENSG00000254860,
LRRC77P, CSK, OLR1, MAT2A, PLEKHJ1, CEP57L1, CSGALNACT1-AS1, CLPB, SGCZ, AKAP1-DT, CD99P1, SMTN, CHCHD10, ENSG00000279122, TEX53, VPS13C, NKX3-1, MISP3, ENSG00000226881, TENM4, CORO7-PAM16, AL022724.2, ENSG00000232504, LINC01426, CAMTA2,
C1QTNF1, PPA2, FAM89B, DSN1, ENSG00000278400, ENSG00000214900, LRIG3, ENSG00000279742, PTGES3L, PPARG, LRRK1, ABR, LOC102724087, GOLGA6A, ENSG00000258179, ADD3, STRA6, AL121985.1, TDRD3, BPNT2, FEM1A, HIF1A, LSP1, RNU6-1067P, HACD2,
ABCA15P, AKT2, EFNB1, JAKMIP2-AS1, PIGZ, MMP11, ENSG00000276678, SLC12A2-DT, LINC00426, MAML2, SNORA37, AHRR, AC015795.1, ENSG00000279698, LINC00052, ENSG00000226133, MS4A15, TONSL, SLC2A4, ENSG00000279711, WSCD1, ENSG00000267261, ENSG00000239899, NIPSNAP2, LIN54,
RN7SL823P, RNF215, CLK3, ZNF616, MAP3K1, USP2-AS1, PTK6, ENSG00000223635, GDA, CD8A, SH2D5, CARMIL2, AC002551.1, LOC101927414, SLC22A14, GSTO2, WDR70, DIO3OS, ZFAND6, MIR1322, SLC39A1, VPS51, PCDHGA9, HACL1, PDZD8,
LOC101926907, ENSG00000233396, MIR194-2HG, NSL1, ENSG00000253865, RPLP0, TBXAS1, REEP5, GPR149, COL8A2, PCDHGA6, LOC101929566, SESN3, BMI1, HDAC10, FCGRT, PDRG1, TRGV1, DMXL1, MICA, LTBP4, EEF1A1, GXYLT1, DCLK3, KATNBL1,
ENSG00000232202, JUN, CENPS-CORT, TIGD2, ENSG00000206144, PRKAB1, DRC12, PRKAA1, ENSG00000255093, RNU6-1072P, ENSG00000250264, ENSG00000221514, ACTR1B, AC074344.2, ENSG00000251537, MAPKAPK3, RN7SL653P, ITFG2-AS1, CROCC, NDST3, RNU6-550P, RNF150, NQO2, NUP188, GTSE1,
PCDHB6, STAB2, GTSE1-DT, CLU, MEIS2, CDHR2, LOC124904769, BCL9L, ZNRF1, NPM1, GEMIN4, RAD52, PARP3, AC009509.2, METTL16, TNFRSF8, ENSG00000253434, VPS41, AC011445.2, FUCA1, PPBPP2, DNAJB2, DGKG, RPS27L, ECHDC2,
FAM225B, NAA38, RANBP17, LCP2, CASP4, PDGFRB, ENSG00000236153, RNU6-409P, CDC42BPA, GLI2, AC022509.4, CASP10, LTK, ITGB5, CKLF-CMTM1, ENSG00000004866, PRKACA, NDUFAF4, NREP, RN7SL429P, NBPF25P, ENSG00000221990, LOC124900421, ENSA, OPN5

Factor: PMEPA1 (prostate transmembrane protein, androgen induced 1)
